Disease: neurodevelopmental disorder with progressive microcephaly, spasticity, and brain anomalies
Species: Homo sapiens
Database: GenCC gene-disease validity submissions
Identifier: MONDO:0060502

Genes (1):
- PLAA (phospholipase A2 activating protein): strong (autosomal recessive, Labcorp Genetics (formerly Invitae)) PMID:28007986 PMID:28413018; strong (autosomal recessive, PanelApp Australia) PMID:28007986 PMID:28413018; strong (autosomal recessive, G2P) PMID:28413018; supportive (autosomal recessive, Orphanet) PMID:28007986 PMID:28413018
